Organism: Danio rerio
Source: Alliance of Genome Resources disease annotations
Evidence codes: IEA electronic annotation

Associated genes (2):
- wfs1b: implicated via orthology, IEA based on WFS1 (Hsa), Wfs1 (Mmu)
- wfs1a: implicated via orthology, IEA based on WFS1 (Hsa), Wfs1 (Mmu), wfs1 (Dme)

Disease: Wolfram syndrome 1
An autosomal recessive disease that is characterized by diabetes mellitus, optic atrophy, and deafness as well as various other possible disorders and has material basis in autosomal recessive inheritance of homozygous or compound heterozygous mutation in the WFS1 gene on chromosome 4p16.1.
Identifier: DOID:0110629
Synonyms: diabetes mellitus AND insipidus with optic atrophy AND deafness; WFS1
Parent terms: is a autosomal recessive disease; is a Wolfram syndrome
